# Macrothrombocytopenia

Organism: Homo sapiens
Source: DisGeNET, all sources
Class: Disease or Syndrome

Score 0.3 or more (5):
- ACTN1 (actinin alpha 1)
- SLC35A1 (solute carrier family 35 member A1)
- FLNA (filamin A)
- TPM4 (tropomyosin 4)
- TRPM7 (transient receptor potential cation channel subfamily M member 7)

Score 0.1 to 0.3 (11):
- GATA1 (GATA binding protein 1)
- GP1BA (glycoprotein Ib platelet subunit alpha)
- ITGB3 (integrin subunit beta 3)
- GP1BB (glycoprotein Ib platelet subunit beta)
- ITGA2B (integrin subunit alpha 2b)
- PRKACG (protein kinase cAMP-activated catalytic subunit gamma)
- TUBB1 (tubulin beta 1 class VI)
- CHRNE (cholinergic receptor nicotinic epsilon subunit)
- GP9 (glycoprotein IX platelet)
- MYH9 (myosin heavy chain 9)
- SEPTIN5 (septin 5)

Score below 0.1, mostly text-mined (18):
ACTB, VWF, GFI1B, NBEAL2, ABCG5, ABCG8, PRB2, CDC42, DIAPH1, MYH2, MPIG6B, SEPT5-GP1BB, FLI1, KRAS, PDK1, WDR1, PDLIM5, IMMT

UMLS: C2751260
